# Exaggerated startle response

Organism: Homo sapiens
Source: Human Phenotype Ontology gene annotations

An exaggerated startle reaction in response to a sudden unexpected visual or acoustic stimulus, or a quick movement near the face.

Genes with this phenotype in their diseases (37):
- ALDH3A2 (aldehyde dehydrogenase 3 family member A2): Sjögren-Larsson syndrome (ORPHA:816, very rare)
- ARHGEF9 (Cdc42 guanine nucleotide exchange factor 9): Hyperekplexia-epilepsy syndrome (ORPHA:163985, frequent); developmental and epileptic encephalopathy, 8 (OMIM:300607, 1/1)
- ASNS (asparagine synthetase (glutamine-hydrolyzing)): congenital microcephaly - severe encephalopathy - progressive cerebral atrophy syndrome (OMIM:615574, 14/21)
- BRAT1 (BRCA1 associated ATM activator 1): neurodevelopmental disorder with cerebellar atrophy and with or without seizures (OMIM:618056, 1/1)
- CACNA1I (calcium voltage-gated channel subunit alpha1 I): neurodevelopmental disorder with speech impairment and with or without seizures (OMIM:620114, 1/6)
- DDC (dopa decarboxylase): aromatic L-amino acid decarboxylase deficiency (OMIM:608643, 7/11)
- DENND5A (DENN domain containing 5A): developmental and epileptic encephalopathy, 49 (OMIM:617281, 1/3)
- DNM1L (dynamin 1L): encephalopathy, lethal, due to defective mitochondrial peroxisomal fission 1 (OMIM:614388, 1/1)
- FKTN (fukutin): muscular dystrophy-dystroglycanopathy (congenital with brain and eye anomalies), type A, 4 (OMIM:253800, occasional)
- FLRT1 (fibronectin leucine rich transmembrane protein 1): Spastic paraplegia-optic atrophy-neuropathy syndrome (ORPHA:320406, frequent)
- FTH1 (ferritin heavy chain 1): neurodegeneration with brain iron accumulation 9 (OMIM:620669, 2/5)
- GCSH (glycine cleavage system protein H): multiple mitochondrial dysfunctions syndrome 7 (OMIM:620423, 1/1)
- GLB1 (galactosidase beta 1): GM1 gangliosidosis type 1 (ORPHA:79255, frequent)
- GLRA1 (glycine receptor alpha 1): hyperekplexia 1 (OMIM:149400)
- GLRB (glycine receptor beta): hyperekplexia 2 (OMIM:614619, 1/1)
- GM2A (ganglioside GM2 activator): GM2 gangliosidosis, AB variant (ORPHA:309246, very frequent); Tay-Sachs disease AB variant (OMIM:272750, 1/1)
- GPHN (gephyrin): hyperekplexia 1 (OMIM:149400)
- GRIA4 (glutamate ionotropic receptor AMPA type subunit 4): neurodevelopmental disorder with or without seizures and gait abnormalities (OMIM:617864, 2/5)
- HEXA (hexosaminidase subunit alpha): Tay-Sachs disease (OMIM:272800)
- HEXB (hexosaminidase subunit beta): Sandhoff disease, infantile form (ORPHA:309155, frequent); Sandhoff disease (OMIM:268800, 5/5)
- HIKESHI (heat shock protein nuclear import factor hikeshi): leukodystrophy, hypomyelinating, 13 (OMIM:616881, 1/6)
- KLC2 (kinesin light chain 2): Spastic paraplegia-optic atrophy-neuropathy syndrome (ORPHA:320406, frequent); spastic paraplegia, optic atropy, and neuropathy (OMIM:609541, 22/22)
- MED11 (mediator complex subunit 11): neurodegeneration with developmental delay, early respiratory failure, myoclonic seizures, and brain abnormalities (OMIM:620327, 3/7)
- MED16 (mediator complex subunit 16): Guillouet-Gordon syndrome (OMIM:621220, 2/2)
- MTHFS (methenyltetrahydrofolate synthetase): neurodevelopmental disorder with microcephaly, epilepsy, and hypomyelination (OMIM:618367, 2/2)
- PIGA (phosphatidylinositol glycan anchor biosynthesis class A): multiple congenital anomalies-hypotonia-seizures syndrome 2 (OMIM:300868, 1/1)
- PLAA (phospholipase A2 activating protein): PLAA-associated neurodevelopmental disorder (ORPHA:521426, frequent); neurodevelopmental disorder with progressive microcephaly, spasticity, and brain anomalies (OMIM:617527, 6/6)
- PURA (purine rich element binding protein A): PURA-related severe neonatal hypotonia-seizures-encephalopathy syndrome due to a point mutation (ORPHA:438216, occasional)
- RNU5B-1 (RNA, U5B small nuclear 1): neurodevelopmental disorder with seizures and joint laxity (OMIM:621302, 1/6)
- SLC6A5 (solute carrier family 6 member 5): hyperekplexia 3 (OMIM:614618, 6/6)
- SLC6A9 (solute carrier family 6 member 9): atypical glycine encephalopathy (OMIM:617301)
- SOD1 (superoxide dismutase 1): spastic tetraplegia and axial hypotonia, progressive (OMIM:618598, 1/1)
- TEFM (transcription elongation factor, mitochondrial): combined oxidative phosphorylation deficiency 58 (OMIM:620451, 1/7)
- TNIK (TRAF2 and NCK interacting kinase): intellectual developmental disorder, autosomal recessive 54 (OMIM:617028, 1/4)
- TRAK1 (trafficking kinesin protein 1): developmental and epileptic encephalopathy, 68 (OMIM:618201)
- TSPYL1 (TSPY like 1): sudden infant death-dysgenesis of the testes syndrome (OMIM:608800, 21/21)
- ZMYM2 (zinc finger MYM-type containing 2): neurodevelopmental-craniofacial syndrome with variable renal and cardiac abnormalities (OMIM:619522, 1/19)

Identifier: HP:0002267
Synonyms: Exaggerated acoustic startle response; Increased startle response
Parent terms: is a Abnormality of extrapyramidal motor function
